Organism: Homo sapiens
Source: Gene Ontology annotations
Aspect: molecular function
Evidence codes: IEA electronic annotation

Genes annotated directly (3):
- STEAP2 (STEAP2 metalloreductase): enables, IEA
- STEAP3 (STEAP3 metalloreductase): enables, IEA
- STEAP4 (STEAP4 metalloreductase): enables, IEA

GO term: ferric iron reductase activity
Catalysis of the reaction: 2 Fe2+ + NADP+ + H+ = 2 Fe3+ + NADPH.
Identifier: GO:7770068
Synonyms: Fe3+ reductase activity; ferric reductase activity
Parent terms: is a oxidoreductase activity, acting on metal ions, NAD or NADP as acceptor
Child terms with annotated genes: ferric-chelate reductase activity (3)
